Kinase: EIF2AK4 (eukaryotic translation initiation factor 2 alpha kinase 4)
Species: Homo sapiens
Database: KEA3, HIPPIE library
Content: binding partners from HIPPIE

Interacting proteins (32):
ARRB2, BAG2, C6orf141, CACYBP, CDC37, CROT, CRYL1, DEF8, EWSR1, FAM153B, HNRNPL, ITGB1, LRPPRC, MATR3, MDM4, MLF1, NUDCD3, PALM2AKAP2, PPP1CA, PPP1CC, PSMC3, PSMD2, SMAD1, SMAD4, STIP1,
TARS1, TGFBR1, TKT, TMPO, TNIP2, TRAP1, USP46
